Organism: Homo sapiens
Source: miEAA, NPInter mature

microRNAs (34):
- hsa-miR-1228-3p
- hsa-miR-1267
- hsa-miR-1288-3p
- hsa-miR-1293
- hsa-miR-138-2-3p
- hsa-miR-183-3p
- hsa-miR-1976
- hsa-miR-224-3p
- hsa-miR-26b-3p
- hsa-miR-302c-3p
- hsa-miR-3064-5p
- hsa-miR-3128
- hsa-miR-3199
- hsa-miR-326
- hsa-miR-330-3p
- hsa-miR-367-3p
- hsa-miR-370-3p
- hsa-miR-421
- hsa-miR-4297
- hsa-miR-431-3p
- hsa-miR-493-3p
- hsa-miR-512-3p
- hsa-miR-513b-5p
- hsa-miR-520d-3p
- hsa-miR-524-3p
- hsa-miR-526b-3p
- hsa-miR-551b-3p
- hsa-miR-606
- hsa-miR-6504-5p
- hsa-miR-654-3p
- hsa-miR-762
- hsa-miR-96-3p
- hsa-miR-99a-3p
- hsa-miR-99b-3p

microRNA set: C16orf45
